microRNA set: Adenoviridae Infections
Species: Rattus norvegicus
Database: miEAA, miRWalk Diseases mature

microRNAs (1):
rno-miR-328a-3p
